# tRNA wobble position uridine thiolation

Organism: Aspergillus nidulans FGSC A4
Source: Gene Ontology annotations
Aspect: biological process
Evidence codes: IBA biological aspect of ancestor; IEA electronic annotation

The process in which a uridine residue at position 34 in the anticodon of a tRNA is post-transcriptionally thiolated at the C2 position. This process involves transfer of a sulfur from L-cysteine to position C2 by several steps.

Genes annotated directly (5):
- ANIA_00450 (putative PP-loop ATPase superfamily protein): involved in, IBA; IEA
- ANIA_02508 (cysteine desulfurase): involved in, IEA
- ANIA_10395 (sulfurtransferase): involved in, IBA; IEA
- ncs2: involved in, IBA
- uba4: involved in, IBA; IEA

Identifier: GO:0002143
Synonyms: tRNA wobble uridine thiolation; wobble position s2U biosynthesis
Parent terms: is a tRNA wobble uridine modification; is a tRNA thio-modification
